# coenzyme A biosynthetic process

Organism: Drosophila melanogaster
Source: Gene Ontology annotations
Aspect: biological process
Evidence codes: IBA biological aspect of ancestor; IEA electronic annotation; ISA sequence alignment; ISS sequence or structural similarity

The chemical reactions and pathways resulting in the formation of coenzyme A, 3'-phosphoadenosine-(5')diphospho(4')pantatheine, an acyl carrier in many acylation and acyl-transfer reactions in which the intermediate is a thiol ester.

Genes annotated directly (6):
- CG5828 (uncharacterized protein): involved in, IEA; IBA
- Dpck (Dephospho-CoA kinase): involved in, IEA; IBA
- fbl (fumble): involved in, IEA; IBA; ISA PMID:18407920
- Ppat-Dpck (Bifunctional Phosphopantetheine adenylyltransferase - Dephospho-CoA kinase): involved in, IEA; IBA; ISA PMID:18407920
- Ppcdc (Phosphopantothenoylcysteine decarboxylase): involved in, ISS; IBA
- Ppcs (Phosphopantothenoylcysteine synthetase): involved in, ISS; IBA

Identifier: GO:0015937
Synonyms: CoA biosynthesis; coenzyme A anabolism; coenzyme A biosynthesis; coenzyme A formation; coenzyme A synthesis
Parent terms: is a coenzyme A metabolic process; is a sulfur compound biosynthetic process; is a purine-containing compound biosynthetic process; is a nucleoside phosphate biosynthetic process
